Organism: Homo sapiens
Source: miEAA, miRTarBase mature

microRNAs (3):
hsa-miR-197-3p, hsa-miR-26b-5p, hsa-miR-346

microRNA set: GALT
